Organism: Macaca mulatta
Source: Gene Ontology annotations
Aspect: molecular function
Evidence codes: IEA electronic annotation

Genes annotated directly (2):
- TMEM70 (transmembrane protein 70): enables, IEA
- ATP5IF1 (ATP synthase inhibitory factor subunit 1): enables, IEA

GO term: mitochondrial proton-transporting ATP synthase complex binding
Binding to a mitochondrial proton-transporting ATP synthase complex.
Identifier: GO:0140260
Parent terms: is a protein-containing complex binding
